Organism: Mus musculus
Source: Gene Ontology annotations
Aspect: biological process
Evidence codes: IEA electronic annotation; ISO sequence orthology

Genes annotated directly (1):
- Cdk5rap1 (CDK5 regulatory subunit associated protein 1): involved in, IEA; ISO

Genes annotated directly: involved in, IEA (14):
Dkc1, Mettl16, Pus1, Pus10, Pus3, Pus7, Pus7l, Pusl1, Rpusd1, Rpusd2, Rpusd3, Rpusd4, Trub1, Trub2

Further genes annotated to more specific terms (139):
- Zcchc4 (zinc finger, CCHC domain containing 4)
- Ptcd1 (pentatricopeptide repeat domain 1)
- Mettl14 (methyltransferase 14, N6-adenosine-methyltransferase subunit)
- Fdxacb1 (ferredoxin-fold anticodon binding domain containing 1)
- Trdmt1 (tRNA aspartic acid methyltransferase 1)
- Trmt10a (tRNA methyltransferase 10A)
- Wdr4 (WD repeat domain 4)
- Nop10 (NOP10 ribonucleoprotein)
- Ftsj3 (FtsJ RNA 2'-O-methyltransferase 3)
- Apobec3 (apolipoprotein B mRNA editing enzyme, catalytic polypeptide 3)
- Alkbh1 (alkB homolog 1, histone H2A dioxygenase)
- Trmt112 (tRNA methyltransferase 11-2)
- Dus1l (dihydrouridine synthase 1 like)
- Cdkal1 (CDK5 regulatory subunit associated protein 1-like 1)
- Yrdc (yrdC domain containing (E.coli))
- Dus3l (dihydrouridine synthase 3 like)
- Nsun3 (NOL1/NOP2/Sun domain family member 3)
- Mettl2 (methyltransferase 2, methylcytidine)
- Bud23 (BUD23, rRNA methyltransferase and ribosome maturation factor)
- Trmt6 (tRNA methyltransferase 6)
- Rnmt (RNA (guanine-7-) methyltransferase)
- Emg1 (EMG1 N1-specific pseudouridine methyltransferase)
- Tfb2m (transcription factor B2, mitochondrial)
- Dtwd2 (DTW domain containing 2)
- Mettl1 (methyltransferase 1, tRNA methylguanosine)
- Mettl4 (methyltransferase 4, N6-adenosine)
- Urm1 (ubiquitin related modifier 1)
- Hnrnpab (heterogeneous nuclear ribonucleoprotein A/B)
- Larp7 (La ribonucleoprotein 7, transcriptional regulator)
- Ramac (RNA guanine-7 methyltransferase activating subunit)
- Thumpd1 (THUMP domain containing 1)
- Tgs1 (trimethylguanosine synthase 1)
- Ankrd16 (ankyrin repeat domain 16)
- Trmt1 (tRNA methyltransferase 1)
- Fbll1 (fibrillarin-like 1)
- Mettl5 (methyltransferase 5, N6-adenosine)
- Dph3 (diphthamine biosynthesis 3)
- Osgepl1 (O-sialoglycoprotein endopeptidase-like 1)
- Tarbp1 (TAR RNA binding protein 1)
- Mrm2 (mitochondrial rRNA methyltransferase 2)
- Rbm47 (RNA binding motif protein 47)
- Qtrt2 (queuine tRNA-ribosyltransferase accessory subunit 2)
- Aicda (activation-induced cytidine deaminase)
- Adarb2 (adenosine deaminase, RNA-specific, B2)
- Alkbh8 (alkB homolog 8, tRNA methyltransferase)
- Dtwd1 (DTW domain containing 1)
- Lcmt2 (leucine carboxyl methyltransferase 2)
- Fastkd2 (FAST kinase domains 2)
- Trmu (tRNA 5-methylaminomethyl-2-thiouridylate methyltransferase)
- Trmt61a (tRNA methyltransferase 61A)
- Dimt1 (DIM1 rRNA methyltransferase and ribosome maturation factor)
- Akt1 (Akt serine/threonine kinase 1)
- Mrm3 (mitochondrial rRNA methyltransferase 3)
- Elp4 (elongator acetyltransferase complex subunit 4)
- Tsr3 (TSR3 20S rRNA accumulation)
- Apobec2 (apolipoprotein B mRNA editing enzyme, catalytic polypeptide 2)
- Thumpd3 (THUMP domain containing 3)
- Mtfmt (mitochondrial methionyl-tRNA formyltransferase)
- Adad1 (adenosine deaminase domain containing 1)
- Mto1 (mitochondrial tRNA translation optimization 1)
- Hsd17b10 (hydroxysteroid (17-beta) dehydrogenase 10)
- Rbm15 (RNA binding motif protein 15)
- Elp5 (elongator acetyltransferase complex subunit 5)
- Jmjd6 (jumonji domain containing 6)
- Sepsecs (Sep (O-phosphoserine) tRNA:Sec (selenocysteine) tRNA synthase)
- Tfb1m (transcription factor B1, mitochondrial)
- Trmt1l (tRNA methyltransferase 1 like)
- Nsun5 (NOL1/NOP2/Sun domain family, member 5)
- Qtrt1 (queuine tRNA-ribosyltransferase catalytic subunit 1)
- Qtgal (queuosine-tRNA galactosyltransferase)
- Gon7 (GON7 subunit of KEOPS complex)
- Trit1 (tRNA isopentenyltransferase 1)
- Nsun4 (NOL1/NOP2/Sun domain family, member 4)
- Sars1 (seryl-tRNA synthetase 1)
- Gar1 (GAR1 ribonucleoprotein)
- Trmo (tRNA methyltransferase O)
- Spout1 (SPOUT domain containing methyltransferase 1)
- Alkbh7 (alkB homolog 7)
- Naf1 (nuclear assembly factor 1 ribonucleoprotein)
- Mettl3 (methyltransferase 3, N6-adenosine-methyltransferase complex catalytic subunit)
- Adar (adenosine deaminase, RNA-specific)
- Elp2 (elongator acetyltransferase complex subunit 2)
- Dnajb11 (DnaJ heat shock protein family (Hsp40) member B11)
- Syncrip (synaptotagmin binding, cytoplasmic RNA interacting protein)
- Aars1 (alanyl-tRNA synthetase 1)
- Ctu1 (cytosolic thiouridylase subunit 1)
- Wtap (WT1 associating protein)
- Adarb1 (adenosine deaminase, RNA-specific, B1)
- Gtpbp3 (GTP binding protein 3)
- Tyw3 (tRNA-yW synthesizing protein 3 homolog (S. cerevisiae))
- Trmt10c (tRNA methyltransferase 10C, mitochondrial RNase P subunit)
- Trmt13 (tRNA methyltransferase 13)
- Elp1 (elongator complex protein 1)
- Thada (thyroid adenoma associated)
- Adat3 (adenosine deaminase, tRNA-specific 3)
- Trmt5 (TRM5 tRNA methyltransferase 5)
- Mettl6 (methyltransferase 6, methylcytidine)
- Dus4l (dihydrouridine synthase 4 like)
- Nsun6 (NOL1/NOP2/Sun domain family member 6)
- Thg1l (tRNA-histidine guanylyltransferase 1-like (S. cerevisiae))
- Ramacl (RNA guanine-7 methyltransferase activating subunit like)
- Nsun2 (NOL1/NOP2/Sun domain family member 2)
- Elp3 (elongator acetyltransferase complex subunit 3)
- Qng1 (Q-nucleotide N-glycosylase 1)
- Wdr6 (WD repeat domain 6)
- Nhp2 (NHP2 ribonucleoprotein)
- Trmt9b (tRNA methyltransferase 9B)
- Mettl15 (methyltransferase like 15)
- Tyw5 (tRNA-yW synthesizing protein 5)
- Adad2 (adenosine deaminase domain containing 2)
- Trmt10b (tRNA methyltransferase 10B)
- Qtman (queuosine-tRNA mannosyltransferase)
- A1cf (APOBEC1 complementation factor)
- Mettl8 (methyltransferase 8, methylcytidine)
- Mrm1 (mitochondrial rRNA methyltransferase 1)
- Nop2 (NOP2 nucleolar protein)
- Nat10 (N-acetyltransferase 10)
- Trmt44 (tRNA methyltransferase 44)
- Tprkb (Tp53rk binding protein)
- Tyw1 (tRNA-yW synthesizing protein 1 homolog (S. cerevisiae))
- Mepce (methylphosphate capping enzyme)
- Henmt1 (HEN1 methyltransferase homolog 1 (Arabidopsis))
- Osgep (O-sialoglycoprotein endopeptidase)
- Fbl (fibrillarin)
- Dalrd3 (DALR anticodon binding domain containing 3)
- Mpst (mercaptopyruvate sulfurtransferase)
- Ctu2 (cytosolic thiouridylase subunit 2)
- Adat2 (adenosine deaminase, tRNA-specific 2)
- Slc35f2 (solute carrier family 35, member F2)
- Rbm15b (RNA binding motif protein 15B)
- Mocs3 (molybdenum cofactor synthesis 3)
- Elp6 (elongator acetyltransferase complex subunit 6)
- Ftsj1 (FtsJ RNA 2'-O-methyltransferase 1)
- Dus2 (dihydrouridine synthase 2)
- Thumpd2 (THUMP domain containing 2)
- Apobec1 (apolipoprotein B mRNA editing enzyme, catalytic polypeptide 1)
- Tyw2 (tRNA wybutosine-synthesizing protein 2)
- Kti12 (KTI12 homolog, chromatin associated)
- Bcdin3d (BCDIN3 domain containing)

GO term: RNA modification
The covalent alteration of one or more nucleotides within an RNA molecule to produce an RNA molecule with a sequence that differs from that coded genetically.
Identifier: GO:0009451
Parent terms: is a RNA metabolic process; is a macromolecule modification
Child terms with annotated genes: rRNA modification (32); RNA methylation (69); pseudouridine synthesis (18); tRNA modification (96); base conversion or substitution editing (13); mRNA modification (22); oxidative RNA demethylation (3); snRNA modification (7); mitochondrial RNA modification (14); RNA acetylation (1)
